microRNA set: positive regulation of interleukin-23 production
Species: Homo sapiens
Database: miEAA, miRPathDB GO Biological process mature

microRNAs (1):
- hsa-miR-155-3p
